# autosomal recessive nonsyndromic deafness 120

Organism: Homo sapiens
Source: Rat Genome Database disease ontology annotations
Evidence codes: IAGP association of genotype and phenotype

An autosomal recessive nonsyndromic deafness characterized by congenital or prelingual onset of severe to profound sensorineural hearing loss that has material basis in homozygous mutation in the MINAR2 gene on chromosome 5q23.

Genes annotated directly (1):
- MINAR2 (membrane integral NOTCH2 associated receptor 2): IAGP from ClinVar; IAGP from OMIM

Identifier: DOID:0070674
Synonyms: autosomal recessive deafness 120; DFNB120; HEARING LOSS, AUTOSOMAL RECESSIVE 120
Parent terms: is a autosomal recessive nonsyndromic deafness
